Organism: Danio rerio
Source: ZFIN single-gene phenotypes, by affected structure or process
Aspect: zebrafish anatomy

Genes whose perturbation gives this phenotype (2):
- mib1 (MIB E3 ubiquitin protein ligase 1): (cellular motility) mib1<tfi91/tfi91>; sqet33e20Et ZDB-PUB-080908-11
- sar1b (secretion associated, Ras related GTPase 1B): (white matter decreased size) AB + MO1-sar1b ZDB-PUB-150107-8; (white matter position) AB + MO1-sar1b ZDB-PUB-150107-8

Further genes annotated to more specific terms (1):
npas4l

Phenotype: rhombic lip
The interface between the dorsal neuroepithelium and the roof plate of the fourth ventricle. The source of a number of migratory neuron populations of the hindbrain.
Identifier: ZFA:0001440
Parent terms: is a anatomical entity; is a multi-tissue structure; part of hindbrain
Child terms with annotated genes: upper rhombic lip (1)
